Organism: Homo sapiens
Source: Gene Ontology annotations
Aspect: cellular component
Evidence codes: IBA biological aspect of ancestor; IDA direct assay; IEA electronic annotation; NAS non-traceable author statement

Genes annotated directly (5):
- EIPR1: colocalizes with, IDA PMID:27440922
- VPS51: part of, IDA PMID:20685960; IDA PMID:25799061; NAS PMID:25799061; IBA
- VPS52: part of, IDA PMID:25799061; NAS PMID:25799061; IBA
- VPS53: part of, IDA PMID:19620288; IDA PMID:25799061; NAS PMID:25799061; IEA; 1 more
- VPS54: part of, IDA PMID:19620288; IDA PMID:25799061; NAS PMID:25799061; IEA; 1 more

GO term: GARP complex
A quatrefoil tethering complex required for retrograde traffic from the early endosome back to the late Golgi and biogenesis of cytoplasmic vesicles.
Identifier: GO:0000938
Synonyms: Golgi associated retrograde protein complex; VFT tethering complex; Vps fifty three tethering complex
Parent terms: is a vesicle tethering complex; part of Golgi apparatus; part of cytoplasmic vesicle
